Gene set: Bilirubin diglucuronide
Species: Homo sapiens
Database: Harmonizome dataset HMDB Metabolites of Enzymes
Link: http://www.hmdb.ca/metabolites/HMDB03325
Set type: metabolite
Association: protein-metabolite associations by manual literature curation
Measurement: association by literature curation

Genes (19):
GUSB, UGT1A1, UGT1A10, UGT1A3, UGT1A4, UGT1A5, UGT1A6, UGT1A7, UGT1A8, UGT1A9, UGT2A1, UGT2A3, UGT2B10, UGT2B11, UGT2B15, UGT2B17, UGT2B28, UGT2B4, UGT2B7
